Relations of Homo sapiens MMP19 in curated interaction databases, through Pathway Commons

MMP19 interacts with ACAN (HPRD) [PMID 10922468]; CD109 (BioGRID) [PMID 33961781]; COCH (BioGRID) [PMID 33961781]; FKBP7 (BioGRID) [PMID 33961781]; SERPINF1 (BioGRID) [PMID 33961781]; SYNE1 (BioGRID) [PMID 33961781]; SYNE2 (BioGRID) [PMID 33961781]; TTC19 (BioGRID) [PMID 33961781]; UBR5 (BioGRID) [PMID 33961781].